Signature: Colon_Huang06_17genes
Species: Homo sapiens
Database: GeneSigDB
Description: Table 1.  Seventeen genes differentially expressed in tumor and normal tissue detected by serial analysis of gene expression 
Tissue: Colon
Study organism: Human
Platform: SAGE
Source paper: PMID 16643337, Table11

Genes (14):
- PYGB (glycogen phosphorylase B)
- SPARC (secreted protein acidic and cysteine rich)
- DEFA6 (defensin alpha 6)
- DEFA5 (defensin alpha 5)
- PSMC4 (proteasome 26S subunit, ATPase 4)
- H19 (H19 imprinted maternally expressed transcript)
- RUNX2 (RUNX family transcription factor 2)
- IGF2 (insulin like growth factor 2)
- CLIC1 (CLIC family member 1)
- GUCA2A (guanylate cyclase activator 2A)
- NPM1 (nucleophosmin 1)
- RAB13 (RAB13, member RAS oncogene family)
- RACK1 (receptor for activated C kinase 1)
- DPEP1 (dipeptidase 1)
